# GUCAGUU

Organism: Homo sapiens
Source: miEAA, miRBase Seed family mature

microRNAs (1):
- hsa-miR-223-3p
